Organism: Homo sapiens
Source: Enrichr library Jensen DISEASES
Set type: genes associated with a disease
Resource: http://diseases.jensenlab.org/

Genes (15):
PLG LY75 CCR5 GAP43 VCAN EGFLAM ARMC1 CDH3 SULT1A1 PARP10 SULT1A2 HMSD SF3B2 SYCN SUMF2

Gene set: Plague
